# sphingolipid alpha-glucuronosyltransferase activity

Organism: Arabidopsis thaliana
Source: Gene Ontology annotations
Aspect: molecular function
Evidence codes: IDA direct assay

Catalysis of the reaction: UDP-glucuronate + inositol phosphorylceramide (IPC) = UDP + GlcA-IPC.

Genes annotated directly (1):
- PGSIP6 (plant glycogenin-like starch initiation protein 6): enables, IDA PMID:25122154; IDA PMID:27643972

Identifier: GO:1990482
Parent terms: is a UDP-glycosyltransferase activity
